Disease: congenital generalized lipodystrophy type 1
Species: Mus musculus
Database: Alliance of Genome Resources disease annotations
Description: A congenital generalized lipodystrophy that has material basis in an autosomal recessive mutation of AGPAT2 on chromosome 9q34.3.
Identifier: DOID:0111135
Synonyms: AGPAT2-related Brunzell syndrome; Berardinelli Seip congenital lipodystrophy type 1; BSCL1; CGL1
Parent terms: is a congenital generalized lipodystrophy
Evidence codes: IEA electronic annotation; TAS traceable author statement

Associated genes (1):
- Agpat2 (1-acylglycerol-3-phosphate O-acyltransferase 2): implicated, TAS (Agpat2<tm1Garg>) PMID:19187773 | implicated via orthology, IEA based on AGPAT2 (Hsa)
